Organism: Mus musculus
Source: Alliance of Genome Resources disease annotations
Evidence codes: IEA electronic annotation

Associated genes (1):
- Mre11a (MRE11A homolog A, double strand break repair nuclease): implicated via orthology, IEA based on MRE11 (Hsa), mre11 (Dme)

Disease: ataxia-telangiectasia-like disorder 1
An autosomal recessive cerebellar ataxia that is characterized clinically by progressive cerebellar degeneration resulting in ataxia and oculomotor apraxia and that has material basis in homozygous or compound heterozygous mutation in the MRE11A gene (MRE11) on chromosome 11q21.
Identifier: DOID:0081384
Synonyms: ATLD1; MRE11-RELATED CONDITION
Parent terms: is a Ataxia Telangiectasia Like Disorder
